# pattern recognition receptor activity

Organism: Xenopus tropicalis
Source: Gene Ontology annotations
Aspect: molecular function
Evidence codes: IBA biological aspect of ancestor; IEA electronic annotation

Combining with a pathogen-associated molecular pattern (PAMP), a structure conserved among microbial species to initiate an innate immune response.

Genes annotated directly (1):
- tlr3 (toll like receptor 3): enables, IEA

Genes annotated directly: enables, IBA (15):
LOC116407632 LOC116407562 LOC100487218 LOC116412330 tlr8 colec12 LOC116409657 LOC101732196 nod1 tlr9 LOC108644487 nlrp1 tlr7 LOC100495962 LOC108648783

Further genes annotated to more specific terms (3):
- pglyrp1 (peptidoglycan recognition protein 1)
- pglyrp1l (pglyrp1 protein like gene 1)
- pglyrp2 (peptidoglycan recognition protein 2)

Identifier: GO:0038187
Synonyms: PRR; PRR activity
Parent terms: is a signaling receptor activity
Child terms with annotated genes: peptidoglycan immune receptor activity (3)
